Granuloma, Foreign-Body
Homo sapiens, Rat Genome Database disease ontology annotations

Histiocytic, inflammatory response to a foreign body. It consists of modified macrophages with multinucleated giant cells, in this case foreign-body giant cells (GIANT CELLS, FOREIGN-BODY), usually surrounded by lymphocytes.

Identifier: DOID:9003615
Synonyms: Foreign-Body Granulomas
Parent terms: is a Granuloma; is a Foreign-Body Reaction
Evidence codes: EXP inferred from experiment

Genes annotated directly (1):
- TLR9 (toll like receptor 9): EXP from CTD PMID:19797157
